Organism: Canis lupus familiaris
Source: Gene Ontology annotations
Aspect: biological process
Evidence codes: IBA biological aspect of ancestor; IEA electronic annotation

Genes annotated directly (3):
- GRIN1: involved in, IBA
- GRIN3A: involved in, IBA
- GRIN3B: involved in, IBA

Genes annotated directly: involved in, IEA (12):
GRIA3, GRIN2D, GRID2, GRID1, GRIN2B, GRIK3, GRIA1, GRIN2C, GRIK2, GRIA2, GRIN2A, GRIK5

Further genes annotated to more specific terms (2):
- ADRB2 (adrenoceptor beta 2)
- NLGN1 (neuroligin 1)

GO term: ionotropic glutamate receptor signaling pathway
The series of molecular signals initiated by glutamate binding to a glutamate receptor on the surface of the target cell, followed by the movement of ions through a channel in the receptor complex, and ending with the regulation of a downstream cellular process, e.g. transcription.
Identifier: GO:0035235
Synonyms: ionotropic glutamate receptor signalling pathway
Parent terms: is a glutamate receptor signaling pathway; is a ligand-gated ion channel signaling pathway
Child terms with annotated genes: NMDA selective glutamate receptor signaling pathway (1); AMPA selective glutamate receptor signaling pathway (1)
